Organism: Mus musculus
Source: miEAA, miRPathDB GO Biological process mature

microRNAs (2):
- mmu-miR-142a-5p
- mmu-miR-186-5p

microRNA set: response to antibiotic
